GO term: negative regulation of testosterone biosynthetic process
Species: Canis lupus familiaris
Database: Gene Ontology annotations
Description: Any process that stops, prevents, or reduces the frequency, rate or extent of testosterone biosynthetic process.
Identifier: GO:2000225
Parent terms: is a negative regulation of steroid biosynthetic process; is a negative regulation of small molecule metabolic process; is a regulation of testosterone biosynthetic process
Regulates: negatively regulates testosterone biosynthetic process
Aspect: biological process
Evidence codes: IBA biological aspect of ancestor

Genes annotated directly (1):
- FANCD2OS (FANCD2 opposite strand): involved in, IBA
